Set: TG(20:0/20:3n6/18:3(6Z,9Z,12Z))
Species: Homo sapiens
Database: Harmonizome dataset HMDB Metabolites of Enzymes
Link: http://www.hmdb.ca/metabolites/HMDB45957
Set type: metabolite
Association: protein-metabolite associations by manual literature curation
Measurement: association by literature curation

Genes (34):
MOGAT2, MOGAT1, CPT1B, PNLIP, LIPE, MTTP, APOA1, PNLIPRP2, CETP, CD36, LIPC, SLC27A1, DGAT1, CPT2, PLB1, P4HB, LIPF, PNPLA4, DGAT2, APOA5, PNLIPRP1, APOA4, LIPG, CES1, PNPLA3,
MOGAT3, CEL, APOE, APOB, APOC3, LIPA, MGLL, CPT1A, LPL
